Organism: Homo sapiens
Source: Enrichr library GO Biological Process 2026
Set type: genes annotated to a Gene Ontology biological process
Resource: http://www.geneontology.org/

Genes (39):
ARRB2, NECTIN4, RASGRP1, AP1G1, KLRC4, KLRK1, LGALS9, HLA-G, PVR, HLA-F, IL12A, CLEC12B, KLRC3, MICA, TIGIT, CADM1, LAMP1, HLA-C, PIK3C3, HLA-E, RAET1E, GRB2, KLRC2, LEP, INPP5D,
IL21, KLRC1, KIR2DL4, LILRB1, NECTIN2, CRTAM, SLAMF6, CD226, KLRD1, PIK3R6, KLRB1, CD160, NCR3, NCR1

Set: Regulation of Natural Killer Cell Mediated Cytotoxicity (GO:0042269)
